Organism: Homo sapiens
Source: miEAA, GO Annotations indirect mature

microRNAs (3):
hsa-miR-130b-3p, hsa-miR-335-5p, hsa-miR-34a-5p

microRNA set: regulation of skeletal muscle tissue growth (GO:0048631)
